Organism: Homo sapiens
Source: MSigDB 2026.2.Hs, GO biological process

Members (224):
ACHE, ACVR1, ACVR2A, ACVR2B, AKT1, ALPL, ALYREF, AMELX, AREG, ATF4, ATP5F1B, ATRAID, BAMBI, BCAP29, BGLAP, BMP2, BMP3, BMP4, BMP6, BMP7, BMPR1A, BMPR1B, BMPR2, CAT, CCDC47,
CCL3, CCN1, CCN2, CCN4, CDK6, CHRD, CITED1, CLEC5A, CLTC, CNR2, COL1A1, COL6A1, CREB3L1, CRIM1, CTNNB1, CTNNBIP1, CYP24A1, DDR2, DDX21, DDX5, DHX9, DLK1, DLX5, DNAI3, DNAJC13,
EPHA2, ERFE, FASN, FBL, FBN2, FBXO5, FERMT2, FFAR4, FGF23, FGFR2, FHL2, FIGNL1, FZD1, GABBR1, GDF10, GDPD2, GLI1, GLI2, GREM1, GSK3B, GTPBP4, HDAC7, HEMGN, HGF, HNRNPC,
HNRNPU, HSD17B4, HSPE1, IARS1, IBSP, IFITM1, IGF1, IGF2, IGFBP2, IGFBP3, IGFBP5, IL6, IL6R, IL6ST, ILK, IPO7, ITGA11, LEF1, LGR4, LIMD1, LRP3, LRP5, LTF, MAP2K6, MAP3K7,
MAPK11, MEF2C, MEN1, MIR100, MIR106A, MIR125B1, MIR138-1, MIR140, MIR17, MIR18A, MIR200C, MIR203A, MIR205, MIR208A, MIR20A, MIR20B, MIR21, MIR210, MIR214, MIR24-1, MIR27A, MIR29B1, MIR30B, MIR320A, MIR346,
MIR3648-1, MIR548D1, MIR675, MIR9-1, MIR93, MIR98, MRC2, MSX2, MYBBP1A, MYOC, NBR1, NELL1, NF1, NOCT, NOG, NOTCH1, NPNT, NPPC, NR1I3, OXTR, PANX3, PENK, PHB1, PPARG, PPP3CA,
PRKACA, PRKD1, PRMT3, PSMC2, PTCH1, PTEN, PTHLH, PTK2, PTPRB, RANBP3L, RBMX, RDH14, REST, RIOX1, RORB, RPS15, RRAS2, RRBP1, RSL1D1, RUNX2, SCUBE3, SEMA4D, SEMA7A, SFRP1, SH3PXD2B,
SIRT7, SKI, SMAD1, SMAD3, SMAD4, SMAD5, SMAD6, SMAD9, SMOC1, SMURF1, SNAI1, SNAI2, SND1, SNRNP200, SOX11, SOX2, SOX8, SOX9, SP7, SPP1, SUCO, SUFU, SYNCRIP, TAOK3, TENT5A,
TMEM119, TMEM53, TMEM64, TMT1A, TNC, TNF, TNFAIP6, TNN, TP63, TPM4, TRPM4, TWIST1, TWIST2, UCMA, UFL1, VCAN, VEGFC, WNT3, WNT4, WNT7B, WWTR1, YAP1, ZHX3, ZNF25

Set: GOBP_OSTEOBLAST_DIFFERENTIATION
osteoblast differentiation
Exact source: GO:0001649
